# autophagosome membrane

Organism: Homo sapiens
Source: Gene Ontology annotations
Aspect: cellular component
Evidence codes: IBA biological aspect of ancestor; IDA direct assay; IEA electronic annotation; ISS sequence or structural similarity; NAS non-traceable author statement; TAS traceable author statement

The lipid bilayer surrounding an autophagosome, a double-membrane-bounded vesicle in which endogenous cellular material is sequestered.

Genes annotated directly (50):
- ATG12 (autophagy related 12): is active in, IBA
- ATG16L1 (autophagy related 16 like 1): is active in, IDA PMID:29317426; IBA | located in, IEA
- ATG4B (autophagy related 4B cysteine peptidase): is active in, IDA PMID:34562084
- CHMP1A (charged multivesicular body protein 1A): located in, IDA PMID:17984323
- CHMP1B (charged multivesicular body protein 1B): located in, IDA PMID:17984323
- CHMP2A (charged multivesicular body protein 2A): located in, IDA PMID:17984323
- CHMP2B (charged multivesicular body protein 2B): located in, IDA PMID:17984323
- CHMP3 (charged multivesicular body protein 3): located in, IDA PMID:17984323
- CHMP4A (charged multivesicular body protein 4A): located in, IDA PMID:17984323
- CHMP4B (charged multivesicular body protein 4B): located in, IDA PMID:17984323
- CHMP4C (charged multivesicular body protein 4C): located in, IDA PMID:17984323
- CHMP5 (charged multivesicular body protein 5): located in, IDA PMID:17984323
- CHMP6 (charged multivesicular body protein 6): located in, IDA PMID:17984323
- CHMP7 (charged multivesicular body protein 7): located in, IDA PMID:17984323
- ENTPD4 (ectonucleoside triphosphate diphosphohydrolase 4): located in, IDA PMID:10393803; IEA
- GABARAP (GABA type A receptor-associated protein): is active in, IBA | located in, IDA PMID:15169837; TAS; IEA
- GABARAPL1 (GABA type A receptor associated protein like 1): is active in, IBA | located in, TAS
- GABARAPL2 (GABA type A receptor associated protein like 2): is active in, IBA | located in, IDA PMID:15169837; TAS
- GABARAPL3 (GABA type A receptor associated protein like 3 (pseudogene)): is active in, IBA | located in, IEA
- HAVCR1 (hepatitis A virus cellular receptor 1): located in, TAS
- IRGM (immunity related GTPase M): is active in, IDA PMID:30612879 | located in, IEA
- JMY (junction mediating and regulatory protein, p53 cofactor): located in, IDA PMID:30420355; IEA
- LAMP2 (lysosome associated membrane protein 2): is active in, IBA | located in, IEA
- MAP1LC3A (microtubule associated protein 1 light chain 3 alpha): is active in, IBA | located in, TAS; IEA
- MAP1LC3B (microtubule associated protein 1 light chain 3 beta): is active in, IDA PMID:21873635; IBA | located in, IDA PMID:33499712; TAS; IEA
- MAP1LC3B2 (microtubule associated protein 1 light chain 3 beta 2): is active in, IBA | located in, IEA
- MAP1LC3C (microtubule associated protein 1 light chain 3 gamma): is active in, IBA | located in, TAS; IEA
- PRKD1 (protein kinase D1): located in, IDA PMID:22095288
- RAB24 (RAB24, member RAS oncogene family): located in, ISS; IEA
- RAB2A (RAB2A, member RAS oncogene family): is active in, ISS | located in, IEA
- RAB30 (RAB30, member RAS oncogene family): located in, IDA PMID:26771875; IEA
- RUBCNL (rubicon like autophagy enhancer): is active in, IBA | located in, IDA PMID:28306502; IEA
- SEC22B (SEC22 homolog B, vesicle trafficking protein): located in, NAS PMID:25686604
- SH3GLB1 (SH3 domain containing GRB2 like, endophilin B1): located in, IDA PMID:17891140; IEA
- SNAP29 (synaptosome associated protein 29): located in, NAS PMID:25686604; NAS PMID:38340317; IEA
- SNAP47 (synaptosome associated protein 47): located in, NAS PMID:25686604
- STX17 (syntaxin 17): is active in, IBA | located in, IDA PMID:23217709; NAS PMID:25686604; IDA PMID:26416964; IDA PMID:28306502; 2 more
- STX4 (syntaxin 4): located in, NAS PMID:25686604
- TECPR1 (tectonin beta-propeller repeat containing 1): is active in, IBA | located in, IDA PMID:21575909; IDA PMID:22342342; IEA
- TEX264 (testis expressed 264, ER-phagy receptor): is active in, IBA | located in, IDA PMID:31006537; IDA PMID:31006538; IEA
- ULK1 (unc-51 like autophagy activating kinase 1): located in, IDA PMID:22885598
- UVRAG (UV radiation resistance associated): located in, IDA PMID:28306502
- VAMP7 (vesicle associated membrane protein 7): located in, NAS PMID:25686604
- VAMP8 (vesicle associated membrane protein 8): located in, NAS PMID:25686604
- VMP1 (vacuole membrane protein 1): located in, ISS
- WDFY3 (WD repeat and FYVE domain containing 3): located in, IDA PMID:15292400
- WDR81 (WD repeat domain 81): located in, IDA PMID:28404643; IEA
- WIPI1 (WD repeat domain, phosphoinositide interacting 1): located in, IDA PMID:17618624
- WIPI2 (WD repeat domain, phosphoinositide interacting 2): located in, IDA PMID:31006538
- YKT6 (YKT6 vesicular SNARE protein): is active in, IBA | located in, NAS PMID:38340317

Genes annotated directly: located in, IEA (14):
- TMEM150B (transmembrane protein 150B)
- RAB7A (RAB7A, member RAS oncogene family)
- RAB39B (RAB39B, member RAS oncogene family)
- STING1 (stimulator of interferon response cGAMP interactor 1)
- ATP6AP2 (ATPase H+ transporting accessory protein 2)
- LAMP1 (lysosome associated membrane protein 1)
- TMEM74 (transmembrane protein 74)
- ATG14 (autophagy related 14)
- RAB2B (RAB2B, member RAS oncogene family)
- TM9SF1 (transmembrane 9 superfamily member 1)
- CALCOCO2 (calcium binding and coiled-coil domain 2)
- MCOLN3 (mucolipin TRP cation channel 3)
- RB1CC1 (RB1 inducible coiled-coil 1)
- ATP13A2 (ATPase cation transporting 13A2)

Shown not to apply (1):
- ATG9A (autophagy related 9A): located in, IDA PMID:22456507

Complexes and other annotated entities (7):
- ESCRT-III complex: located in, IDA PMID:17984323
- SNARE complex STX17-SNAP29-VAMP7: located in, NAS PMID:25686604
- SNARE complex STX17-SNAP29-VAMP8: located in, NAS PMID:25686604
- SNARE complex STX17-SNAP47-VAMP7: located in, NAS PMID:25686604
- SNARE complex STX17-SNAP47-VAMP8: located in, NAS PMID:25686604
- SNARE priming complex STX17-SNAP29-YKT6: located in, NAS PMID:38340317
- SNARE complex STX4-SNAP29-SEC22b: located in, NAS PMID:25686604

Further genes annotated to more specific terms (1):
CHMP4BP1

Identifier: GO:0000421
Synonyms: autophagic vacuole membrane
Parent terms: is a vacuolar membrane; part of autophagosome
Child terms with annotated genes: amphisome membrane (12)
